GO term: response to metal ion
Species: Arabidopsis thaliana
Database: Gene Ontology annotations
Description: Any process that results in a change in state or activity of a cell or an organism (in terms of movement, secretion, enzyme production, gene expression, etc.) as a result of a metal ion stimulus.
Identifier: GO:0010038
Synonyms: response to metal
Parent terms: is a response to chemical
Child terms with annotated genes: response to iron ion (30); response to manganese ion (4); response to zinc ion (50); response to aluminum ion (16); response to nickel cation (4); response to cesium ion (2); response to lithium ion (5); response to silver ion (4); response to lead ion (5); response to cobalt ion (3); response to magnesium ion (1); response to potassium ion (8); response to cadmium ion (85); response to copper ion (22); response to calcium ion (44); cellular response to metal ion (28); stress response to metal ion (31)
Aspect: biological process
Evidence codes: IDA direct assay; IEA electronic annotation; IEP expression pattern; IGI genetic interaction; IMP mutant phenotype; ISS sequence or structural similarity

Genes annotated directly (22):
- AR781 (AR781, pheromone receptor-like protein (DUF1645)): acts upstream of or within, IEP PMID:30918749
- AT1G12080 (Vacuolar calcium-binding protein-like protein): acts upstream of negative effect, IEP PMID:17145720
- AT1G62480 (Vacuolar calcium-binding protein-like protein): acts upstream of negative effect, IEP PMID:17145720
- AT2G16990 (Major facilitator superfamily protein): involved in, IMP PMID:40891710
- AT3G59370 (Vacuolar calcium-binding protein-like protein): acts upstream of negative effect, IEP PMID:17145720
- AT5G38990 (Malectin/receptor-like protein kinase family protein): acts upstream of or within, IGI with AT5G39000, AT5G39020, AT5G39030 PMID:30111865 | involved in, IEA
- AT5G39000 (Malectin/receptor-like protein kinase family protein): acts upstream of or within, IGI with AT5G38990, AT5G39020, AT5G39030 PMID:30111865 | involved in, IEA
- AT5G39020 (Malectin/receptor-like protein kinase family protein): acts upstream of or within, IGI with AT5G38990, AT5G39000, AT5G39030 PMID:30111865
- AT5G39030 (Protein kinase superfamily protein): acts upstream of or within, IGI with AT5G38990, AT5G39000, AT5G39020 PMID:30111865
- B73 (molybdopterin biosynthesis CNX1 protein / molybdenum cofactor biosynthesis enzyme CNX1 (CNX1)): involved in, IMP (has input sodium molybdate (anhydrous); causally upstream of nitrate reductase activity) PMID:9990024
- CAD1: involved in, IEA
- CUTA (Nitrogen regulatory PII-like, alpha/beta): involved in, IEA
- HMA4 (heavy metal atpase 4): acts upstream of or within, IMP PMID:15498553
- ILR2 (iaa-leucine resistant 2): acts upstream of or within, IMP PMID:12904214
- MAP18 (microtubule-associated protein 18): acts upstream of or within, IEP PMID:20061304
- MT1B (metallothionein 1B): acts upstream of or within, ISS PMID:7565594
- PCS2 (phytochelatin synthase 2): involved in, IEA
- PIP (proline iminopeptidase): involved in, IEP PMID:34460901
- SAP10 (stress-associated protein 10): acts upstream of or within, IEP PMID:21695274
- TCH2 (EF hand calcium-binding protein family): acts upstream of or within, IMP PMID:16113225
- YUC6 (Flavin-binding monooxygenase family protein): involved in, IDA PMID:35502748
- ZAT (zinc transporter): acts upstream of or within, IMP PMID:10069843

Further genes annotated to more specific terms (250):
MYB49, rbcL, Tudor2, ATMDAR2, TPI, COX17, MTPA2, ATSRL1, IQD23, ABCG37, NADP-ME2, YSL3, WAKL4, AT4G27870, CBL8, UBC36, MMP, AT3G50610, AT1G34047, AT4G17410, APG7, CML43, ZIP5, AT1G76800, MT1A,
AT3G46960, AT2G22690, CCR1, CBL9, DIN9, MTM1, ACBP2, HEME1, HSP81-3, HAP13, CBL3, TNO1, GLDP1, CSI1, LUH, ACBP1, SUV2, AT5G21105, OASA2, cICDH, LysoPL2, ATMS1, GORK, WRKY45, WRKY13,
HMA1, CNGC10, AT1G13608, AT1G57720, AT4G23670, PLA2A, CIPK5, IQD13, ABCG33, ZAT11, CSD2, RAD54, CSD1, AT3G43630, ZIP3, PRMT4B, CAM7, CBL6, NRAMP3, BON2, GLYI4, CLT3, AT1G13609, Mfl1, FRU,
APS1, SLK2, PAB1, CDT1, bHLH11, UBC35, ATH13, CAM9, RAP2.11, NRT1.8, DRT112, AT1G19390, AT3G59930, SIP3, AT5G27920, AT1G44810, YSL2, LTL1, AT5G03380, AT1G13607, AT5G06370, AT3G10890, AT2G32520, D-CDES, AT1G18910,
AQI, AT2G36255, HMA5, OXS3, AT4G31510, GRP-3, AT2G38380, AT3G22490, VSP2, GRP7, AT5G21940, PDIL1-1, EMB2757, CBL7, GSTF2, MTP11, PBD2, GS2, AT5G61910, AT2G20760, SHM7, PAA1, UAP56a, TPPJ, ETO1,
CPK16, MSD1, AT3G12900, GAPC2, AT3G59780, BON3, ALS3, AT4G11393, HIPP22, ZIF1, GSTF7, LAC5, CBL10, BON1, ABCB25, SEU, HIPP21, AT2G23440, CPK18, CAM8, AT1G07440, GSTF9, NRAMP4, GSTF6, DES1,
LUG, TT10, AT1G74910, PME3, MLP328, NAS2, ATR, MYB72, AT1G51340, AT5G26220, CHI, SIP4, DHAR1, AT5G33355, AT4G02930, ABCB23, AT2G24550, CPK31, bZIP23, CaS, FER4, CCH, AT5G09830, AT3G25190, AT5G64250,
AT5G59190, RAB28, MYB59, ABCB24, HMA3, SBP1, PLDGAMMA1, FSD1, XYL1, ABCB27, HIPP20, AT4G39830, IREG2, CBL5, ZIP9, mtLPD1, IQD24, AT1G29160, SAG12, E1 ALPHA, GSH1, AT1G71200, GSL8, CAM1, AT5G64220,
Hop2, CNGC15, AT3G07720, LOS2, AT1G02260, bZIP19, PCAP1, IQD14, JAL33, AT5G57410, ALMT1, AT4G23870, OASA1, c-NAD-MDH1, AT5G22890, AT3G01870, CBL1, AT2G46320, CLT2, NRAMP2, MT1C, CBL2, PBA1, STOP1, AT5G24890,
HK2, FER1, MYB10, AT3G09200, PGM3, SOS3, AT4G04460, CAX3, CYP82C4, LAC8, YSL1, MEE31, AT5G21280, AT3G57480, AT1G21140, ECA1, IQD20, AT3G02530, PIE1, AlaAT1, CLT1, AT5G22530, PR5, IDN2, FER3
